Organism: Xenopus tropicalis
Source: Gene Ontology annotations
Aspect: biological process
Evidence codes: IBA biological aspect of ancestor

Genes annotated directly (1):
- mrs2 (magnesium transporter MRS2): involved in, IBA

GO term: mitochondrial magnesium ion transmembrane transport
The process in which a magnesium ion (Mg2+) is transported across a mitochondrial membrane, into or out of the mitochondrion.
Identifier: GO:0045016
Parent terms: is a magnesium ion transmembrane transport
